ZNF225 (zinc finger protein 225)
Homo sapiens, ChEA3 tissue library, skin

Content: genes co-expressed with the factor in samples of this tissue

Co-expressed genes (300):
TIMM8BP1, BCL2L15, ABHD1, HAMP, TCF23, AC110926.4, CEACAM22P, SPIB, FRRS1L, OR1E1, THUMPD1P1, AP006285.1, AP006285.2, STMND1, YWHAQP5, LCTL, RPS6P20, NPFFR1, GALR1, IYD, PSPN, ATP1A4, FCAR, RP11-586D19.1, VENTXP4,
SCIMP, ZNF774, NCMAP, KIF6, NIBAN3, CFAP97D1, LILRA2, ZNF674, ADGRD2, A1BG, MEFV, ZNF785, RP11-307A17.2, C5AR2, DFFB, RP11-566K19.12, IZUMO1, POLN, KLB, AC016712.1, PDE4C, TMEM213, ZNF169, RP11-274M17.1, IL12RB1,
CDC20B, ACBD7, CTCFL, TPTE2P2, TERB1, MTCO1P25, SLC28A2, C8orf34, CAGE1, F2RL3, ZNF382, PDCD6IPP2, MORN3, ZIM3, RP11-169L17.3, RP11-44F14.1, SAG, CYP3A43, PLEKHD1, OTUD6A, SLC52A1, IZUMO2, SRARP, GP2, ZBTB8B,
CATSPERG, NUGGC, KCNA7, GOLGA6L22, CCDC198, ZNF713, NLRP12, PTGES3L, PLA2G2C, CA5A, RP5-1000K24.2, SLC26A8, RP11-229P13.2, HCAR1, KCTD19, RHBG, MDS2, ZNF383, CTC-281F24.3, PTGR2, MRPS17P1, OR51E2, MTND4P30, MYT1L, SCN3B,
TMEM266, AC156455.2, RP11-270M14.1, TLR10, PCDHGA8, NPAP1, LY9, CFAP92, SLC14A2, LINC03042, KCNG4, CYP17A1, FAM227A, CABP4, DAND5, CRX, ASB18, CTRC, ZNF660, GRM6, RP11-153I24.5, HMGB1P39, ZNF556, PPP5D1P, DGKB,
STRC, CLNK, GPR82, ZNF843, LGSN, C1orf167, TMEM105, CIMIP5, ZNF844, TMEM145, CFAP74, SVOP, TSLIG3C, CYP1A2, MSANTD1, CTD-2521M24.4, CATIP, C2orf81, PDZD7, NMNAT1, ZNF835, CASP16P, AP4S1, IFT81, RP11-124D2.7,
OLA1P3, TVP23C, MOBP, RSPH10B2, KCNK3, RP11-624J6.2, SLC30A2, LILRA6, TTC16, IFT22, RP11-44D5.1, TMPRSS11BNL, BEND2, PDE6A, MTFMT, FFAR4, KCNE1, AC063976.7, VSIG1, ZNF396, CACNG8, ZNF429, WDR31, FRMPD3, ANKRD62,
C2orf92, USHBP1, MISO1, MKRN9P, PTCHD1, RP11-809N15.3, TRIM73, RP11-463C8.5, UNGP1, RP11-15G8.1, GSTT4, SLC13A5, HYAL4, ACTG1P9, SPMIP5, TMC2, VPS35L, KIR3DX1, CHST6, POU5F1B, GYG2P1, DACT3, NAP1L6P, ACOXL, RP11-77H9.1,
LILRB1, CD300LG, FCRL2, SH2D6, SLC36A2, PKD1L2, ST8SIA5, ADGRG2, AMD1P4, SULT2A1, SYT5, AGXT, DMBT1L1, PRND, AARD, RP11-346I3.2, CDH7, AC009967.3, ATP6V0D2, ZNF665, RP11-111M22.2, PRSS40A, AC073065.3, TMEM78, IFNA20P,
TMEM236, DIRAS2, RP11-23E10.4, RP11-583F2.1, SMIM31, ONECUT3, CRTAM, RP11-305E17.4, LCN15, BTNL9, COL28A1, RP11-286N22.8, PRR19, AC005281.1, ZNF554, IMMP1L, SLAMF6, ADRA1A, OPRM1, CTB-134H23.3, YAF2, SEC22B, ST18, AGBL4, KRTAP9-6,
METTL6, CTD-2554C21.2, ELOCP33, SIGLEC11, NOS2P3, CDH18, PRR27, EFCAB3, RP11-58E21.1, CEP43, ZNF793, CTC-457E21.4, LASP1NB, SERPINA10, NYAP2, ZNF345, SEC14L4, SLC11A1, SLC60A2, AK9, PCDHA9, LRRD1, TRAPPC2, SFXN2, OTOA,
RASGRP3, RP1-217P22.2, OR13I1P, CCDC62, CIBAR1P2, SIGLEC8, RP11-365F18.3, DRC8, LLPH, ZNF619, BNIP3P28, ABCC6, ZIK1P1, ARL11, GEMIN6, ZNF385C, RHEX, HMGB1P8, SEPTIN14, LRRC74B, SPATA31C1, TBXA2R, RP11-52B19.10, ZNF19, CRYZL1
